TBC1D3P2 (Homo sapiens): relations recorded in curated interaction databases

TBC1D3P2 interacts with APP (BioGRID) [PMID 21832049]; FBXO7 (BioGRID) [PMID 27503909].